Organism: Homo sapiens
Source: Harmonizome dataset InterPro Predicted Protein Domain Annotations
Set type: protein domain
Association: protein-protein domain associations by sequence similarity to domain signatures
Measurement: association by computational motif search

Genes (14):
LY6D LYPD1 LYPD2 GPIHBP1 GML LY6H LYPD6 PINLYP SLURP1 CD59 LYPD3 LY6E LYPD6B PLAUR

Set: Ly-6 antigen / uPA receptor -like
Link: https://www.ebi.ac.uk/interpro/entry/IPR016054
